# ZFHX3 (zinc finger homeobox 3)

Organism: Homo sapiens
Source: ChEA3 tissue library, cervix
Content: genes co-expressed with the factor in samples of this tissue

Co-expressed genes (300):
S100A9, SOX21, CCR8, GIMAP1-GIMAP5, CRYBG2, NECTIN4, MYH14, PGLYRP3, H4C6, PRSS22, GRHL3, TMPRSS4, KRT16, LGALS7B, ALPK3, BUB1B-PAK6, AC011513.3, AMN, H3C11, CEACAM5, C1QC, TRBV9, CLDN4, NOTCH3, HOXB1,
CAPN13, SIGLEC1, PGLYRP4, VANGL2, DUOXA1, VWA1, RAPGEFL1, PLXNB3, LINC02694, DUOXA2, RP11-427P5.2, IGLV1-36, FUT3, CH17-262H11.1, EPS8L1, OR2I1, ADAM8, CASZ1, TTC22, TMEM278, H4C13, A2ML1, IQCF2, TRAJ34, LLNLF-173C4.2,
RHCG, SUSD4, ITPKC, XAGE1A, PCP4L1, C1QA, AC133141.1, ZNF750, CD82, SLC26A9, UBA7, TGM1, CYP4Z2P, NANOGP2, LCN2, SLCO2B1, TP73, TNFRSF18, CEACAM6, RP11-1094M14.8, IGLV2-18, ZNF185, TRBV4-3, LLNLF-176F2.1, DSG3,
DTX2P1, IGKV4-1, GAPDHP54, STAB1, PLEKHG5, ZBTB7C, CTSD, TRBV5-6, RP11-402J7.2, IGHJ1, RP11-706C16.13, DUOX2, MOGAT2, ARHGEF10L, FOXN1, TRBV19, ARHGAP23, DSG4, MYO3A, LPA, SOWAHB, SIX6, TRAJ40, PPEF2, ELOA3P,
CALB2, EPHB3, TRAJ29, ST14, PADI1, DTX2, IGHV3-20, PLEKHG7, RP11-1223D19.6, MAP3K6, PLEKHM1, IGLV10-54, CERS3, ARHGAP27, DUOX1, FGFR3, TRAJ22, RP11-43D4.2, ACP5, PML, CIITA, MUC4, ANO9, TP53I11, SERPINB13,
SDC1, GPR15, E2F3P1, SERPINB3, MUC20, APLNR, TOLLIP, IGLV5-45, TRAJ10, EPN3, TAP1, SERPINB12, IGSF9, TRBJ1-6, RP11-34P13.16, CEL, ALS2CL, RYR1, PRSS45P, PROM2, TMC8, IGHV3-13, ESAM, H1-3, RP11-486B10.4,
TRAJ1, RP11-1223D19.5, IGLV7-43, IGHV3-72, NLRC5, IGLVI-70, TRAJ3, RP5-1050K3.3, IGKV1D-39, CH17-60O17.5, NRSN1, HMGN1P36, APOE, KRT33A, GRAP2, PKP1, CYP4Z1, KRT15, TGM2, PTX3, IGHV1OR16-1, ADAMTS2, PLLP, LIMD2, PRSS50,
C1QB, PTP4A3, AC069513.1, IGHV1-24, EFCC1, HLA-B, SIT1, IGHV4-55, SIPA1L3, C2CD4B, PIGR, ERBB2, IGHV1-14, TRAV23DV6, CDC42BPG, TRAJ33, ZAP70, IGHV1-3, PDZK1IP1, IGLV4-69, RP11-747H7.1, ARHGAP4, KISS1, RPL38P4, CD5,
RP11-569G9.7, TCF3P1, NGB, CAPN14, CSF3, LTB, GPR174, CLDN3, LY6D, TRBV2, IGHJ3, TRAV8-6, IGHG1, TIFAB, GPSM3, RP4-654C18.1, TNFRSF4, IGHV1-69, NOTCH1, ADAD1P2, ADH7, SH3TC1, SLC17A9, HSPG2, CX3CL1,
IGKV2-28, CDCA4P2, TRBV3-1, IGHJ2P, HIVEP3, TNFAIP2, MMP11, MUC5AC, TRAJ25, AL513122.2, SP6, IGLV3-9, PKP3, CLCA2, TRAJ24, SLC10A6, CRCT1, MAPK13, LRP10, AC136616.2, NECTIN1, PLA2G4F, DYSF, ARID1A, TYMP,
DBNL, CPNE5, CCN4, SMTNL1, FAT2, LSR, TRAJ9, RASAL1, HLA-E, TRAV4, MAPRE1P3, COL18A1, IGHV1OR15-4, RP11-361C13.1, IGKV3-7, TRAV3, SFRP2, PRKD2, SALL3, PTK2B, IGHV3-15, TRBV4-2, BCO1, LAD1, IGKV1-37,
TRAJ7, IGHV2-70, IGHV2-5, GIPC2, HAPLN3, LBX1, IGKV1D-27, RP11-399K21.5, IGHV3-23, ARSH, IGHV5-51, CD3E, SCNN1B, APOL1, HS6ST1, IGHV3-33, IGHV1-46, AKR1E2, RP11-511I11.2, KDM4B, ARHGAP40, IGHV3OR15-7, PLCH2, H3C3, SYT8
